Organism: Homo sapiens
Source: MSigDB 2026.2.Hs, GO molecular function

Members (663):
ATRX, ANGEL2, OGG1, MED21, SEPSECS, CHD8, TYW1, CHD4, MSH5, ERCC1, HELB, RNGTT, TSNAX, PLD3, RPP21, DDX20, EXOSC5, RFC1, DDX60L, METTL16, REV3L, MORC2, MYD88, SMARCC2, METTL1,
DDX56, CARS2, JMJD6, QRSL1, POLR1D, DDX54, TRUB2, XRCC3, TSEN34, NIPBL, ENDOV, TWNK, MRM3, NEIL2, ANKZF1, RAD51, PIWIL3, DHX34, AQR, RNMT, ERCC2, MTRFR, SARS1, PIWIL1, TSEN2,
ERI1, SKIC2, RBBP8, TDP2, N4BP1, LCMT2, LACTB2, MEIOB, ZRANB3, RPP38, FBH1, RTCB, DDX18, DIS3L2, RPUSD4, ARID1A, OSGEPL1, MARF1, TRMT2B, POLD1, APEX1, DROSHA, SLU7, DCPS, DUS1L,
ANKLE1, EXOSC4, DTD2, DHX36, TET3, LRRC47, ZC3H12D, TOP2B, RNASET2, SETX, TOP3B, MBD4, TARBP1, RNASE8, DHX40, MARS2, DDX4, YARS1, DBR1, PDS5A, XRCC1, PNPT1, NOP2, TDP1, MUTYH,
DCLRE1C, SLX1B, POLB, UPF1, HARS2, METTL5, CHD7, TFB1M, MAU2, DHX37, DHX16, YARS2, POLR2I, TRMT44, NTHL1, NARS2, ANGEL1, POLR2A, PRORP, HMGA1, POLD4, PARN, DDX53, THAP9, MRPL58,
EMG1, MYO18A, HARS1, UNG, ASTE1, DIMT1, DDX5, ERCC5, MCM6, RNASE4, EXD2, POLN, HLTF, PCIF1, SMARCA5, THUMPD3, RAD9A, INTS11, REXO5, TERF2, ANG, SPOUT1, MRE11, ELAC2, NSUN3,
DDX17, CHD6, ADAT2, QTMAN, DARS2, MTREX, TRMT61A, MTO1, SMARCA1, TATDN3, MLH1, ERCC3, LARS1, OSGEP, ERI3, TRMO, MPG, DDX59, PRIMPOL, STK31, MCM5, TRMT13, TOE1, MEPCE, TERT,
GGT1, ISG20, SPO11, DDX10, HFM1, EXOSC7, EXD3, DSCC1, CNOT6, IARS2, TARS3, FEN1, TERF1, TRNT1, NME1, METTL6, ASCC3, PRORSD1P, TREX1, POP7, BTAF1, MCM7, CARS1, FBL, REXO1L1P,
SMARCD1, PMS2, PMS2P6, RNASEK, TRMT2A, METTL14, POLR1C, MCM3, ADAD1, THUMPD2, DDX11L8, MTFMT, RARS1, BUD23, NME8, NSUN2, MRM1, ERCC4, TET2, IGHMBP2, PRIM1, ATAD5, PCNA, ALKBH2, TRMT10C,
RTEL1, DNA2, POP5, ENPP2, PMS2P5, BPTF, PRIM2, DDX47, DDX23, ADARB2, CHD1L, DARS1, POLR3B, RLIG1, APEX2, GGT5, RBBP4, NAT10, FANCM, MCM2, DDX25, DDX27, DDX52, FXR1, SUPV3L1,
EME1, POLE3, POLR2L, PUS1, KARS1, NARS1, POLR2J2, DNMT3B, POLL, ADARB1, ENDOU, LIG3, DTWD2, ETF1, MRM2, USB1, DDX39B, ERI2, YBEY, ZCCHC4, BIVM, WARS2, TREX2, TRMT11, DICER1,
PAN3, PMS2P1, GARS1, VARS2, CNOT6L, RAG1, POLR1B, SNRNP200, ALKBH7, RFC3, METTL2B, CHTF18, EXO5, TET1, POLA1, LIG1, CHRAC1, CMTR1, DDX60, RNASEH2A, MED20, MLH3, BCDIN3D, DHX15, WARS1,
MUS81, CHD5, AZGP1, TSLIG1, ENDOG, DNASE1L2, DDX51, QTRT2, APLF, RARS2, RTCA, ALKBH4, AGO4, RAD50, ALKBH5, RFC2, METTL25B, RPP25, ISG20L2, CHD3, DIS3L, PLD4, SMARCAL1, GEN1, SAMHD1,
NEIL1, TRMT5, SMG6, TRMT1, MCM9, RPP40, METTL15, FTSJ1, CECR2, PNKP, G3BP1, ADAD2, TSR3, AGO3, SRCAP, POLI, POP4, RNASE3, EXO1, HELLS, XRCC6, SMARCC1, DDX19B, RNASE1, NSUN4,
SLFN5, POLR2B, AEN, SMARCA4, DDX11, NUDT16, DDX46, MARS1, N4BP2, NOCT, NUDT12, DTD1, RFC5, POLR2J3, LARS2, TUT1, IFIH1, TRDMT1, RRP8, CPSF3, ZC3H12B, DDX39A, EXOG, RECQL, DAXX,
CNOT1, CRCP, RPP30, DDX24, DDX43, POLR2F, NME5, DNASE1, PIWIL2, SMUG1, METTL4, POLR3F, POLR2K, DHX58, RAD17, MCM8, ENPP3, MSH2, SLFN12, TRMT61B, SLFN14, RPS3, POLR3K, SMARCE1, EIF4A1,
POLK, RPUSD2, ALKBH1, PTGES3, LIG4, MBLAC1, GTPBP3, QARS1, RAD54L, CNOT2, TOP1, PMS2P3, RECQL5, HPD, DDX12P, PUSL1, EXOSC9, ZC3H12C, TRIR, PLSCR1, AARS1, DQX1, WAPL, POLR2C, RAD51D,
PIWIL4, POLR3G, RIDA, TRMT10A, POLR3H, VARS1, SLFN12L, POLD3, EME2, FARSB, POLRMT, DDX3Y, ARID2, POLG2, LAS1L, POLE2, METTL2A, XRCC2, RPPH1, PTRH2, ZNFX1, YTHDC2, DHX57, POLH, TYW3,
PIF1, QTRT1, DNASE2, DNMT1, ERCC6L, ELAC1, NEIL3, TDRD12, REXO4, PARS2, TRMT9B, CNOT7, POLR2E, FASTKD5, MOV10, RNASE6, PUS3, CHD1, XRN1, NSUN6, MYG1, TUT4, ADAT1, MOV10L1, NSUN5P2,
POLE4, RNASE7, FDXACB1, DXO, DHX35, ERCC6, RSF1, TOP3A, TGS1, DCLRE1A, DCP2, DDX3X, POLR2J, DUS2, AARSD1, ERN2, DHX38, TRIT1, SMARCD2, ELP3, ADAR, TTF2, HELQ, HENMT1, DDX31,
WRNIP1, DIS3, RNASE2, HELZ2, DKC1, CDK7, DDX41, TRMU, BRIP1, CNOT8, DDX42, METTL8, PTRHD1, DHX30, PUS10, THG1L, DNASE1L3, ENPP1, POLR1A, TDRD9, FTO, TYW2, KHNYN, RNASEL, FMR1,
ATE1, POLE, HELZ, PGBD5, DFFB, DDX49, WRN, POLM, POLR3C, EARS2, SMARCD3, NOB1, POLR3A, DHX29, SARS2, PMS1, DNASE1L1, POLR2H, TOP1MT, NAV2, RAD51B, TATDN1, METTL15P1, XRCC5, PSTK,
CDKAL1, CHTF8, ZGRF1, REV1, REXO1, MSH3, MCM4, SMARCB1, DHX33, DDX6, TYW5, EPRS1, TMT1A, PDE12, RPP14, DNMT3A, RFC4, DDX19A, RUVBL2, TP53, BLM, PPP1R8, NT5C3A, EXOSC2, DCLRE1B,
TUT7, RUVBL1, RIGI, HEMK2, TEP1, SMARCA2, HMGA2, DUS3L, TARS1, REXO2, CDK5RAP1, FAN1, TRMT1L, NSUN5P1, MSH4, XRN2, RPUSD1, PUS7, PDS5B, SLX1A, EXOSC10, RECQL4, DHX9, DNASE2B, METTL3,
FARS2, PAN2, POLQ, AARS2, RNASEH1, AGO2, SETMAR, FARSA, DHX32, SLFN13, RAD51C, ALKBH8, TFB2M, DALRD3, INO80, TARS2, NSUN5, SWT1, TRMT10B, MGME1, CHD2, TRUB1, EIF4A3, ZC3H12A, SND1,
DDX21, DNTT, ERN1, PNLDC1, PTRH1, NME7, MGMT, POLR1H, QTGAL, DTWD1, GATB, DDX55, CMTR2, RAD54L2, DDX1, DDX50, TDG, TOP2A, FBLL1, DMC1, POP1, POLG, EXOSC3, TRPT1, DUS4L,
DDX28, NYNRIN, TYW1B, DHX8, PLD6, IARS1, MSH6, FTSJ3, RCL1, RAD54B, ALKBH3, EIF4A2, SMARCAD1

Set: GOMF_CATALYTIC_ACTIVITY_ACTING_ON_A_NUCLEIC_ACID
catalytic activity, acting on a nucleic acid
Exact source: GO:0140640
